# spinocerebellar ataxia 46

Organism: Rattus norvegicus
Source: Rat Genome Database disease ontology annotations
Evidence codes: ISO sequence orthology

An autosomal dominant cerebellar ataxia that has material basis in heterozygous mutation in the PLD3 gene on chromosome 19q13.

Genes annotated directly (2):
- Pld3 (phospholipase D family, member 3): ISO from OMIM; ISO from ClinVar PMID:25741868
- Prx (periaxin): ISO from ClinVar PMID:25741868

Identifier: DOID:0080288
Synonyms: autosomal dominant spinocerebellar ataxia 46 with sensory axonal neuropathy; PLD3-related condition; SCA46
Parent terms: is a autosomal dominant cerebellar ataxia
